# regulation of metaphase plate congression

Organism: Sus scrofa
Source: Gene Ontology annotations
Aspect: biological process
Evidence codes: IEA electronic annotation

Any process that modulates the rate, frequency, or extent of metaphase plate congression, the alignment of chromosomes at the metaphase plate, a plane halfway between the poles of the spindle.

Genes annotated directly: involved in, IEA (4):
SPAG5, NUMA1, MAD1L1, DYNC1H1

Further genes annotated to more specific terms (5):
BECN1, CDK1, KAT2B, KAT5, LOC102165761

Identifier: GO:0090235
Synonyms: regulation of chromosome congression
Parent terms: is a regulation of localization
Regulates: regulates metaphase chromosome alignment
Child terms with annotated genes: regulation of attachment of mitotic spindle microtubules to kinetochore (5)
